Organism: Candida albicans SC5314
Source: Gene Ontology annotations
Aspect: molecular function
Evidence codes: IBA biological aspect of ancestor; IDA direct assay; IEA electronic annotation

Genes annotated directly (2):
- HAT1: enables, IEA | contributes to, IDA PMID:23075292
- HAT2 (Hat2p): contributes to, IDA PMID:23075292

Genes annotated directly: enables, IEA (4):
- SCM3
- BDF1 (chromatin-binding protein)
- SNF2 (SWI/SNF catalytic subunit)
- STH1

Genes annotated directly: enables, IBA (21):
- YAF9 (Yaf9p)
- TAF14 (TATA-binding protein-associated factor)
- CKS1 (cyclin-dependent protein kinase regulatory subunit)
- VPS75
- SWR1 (chromatin-remodeling protein)
- RAD9 (chromatin-binding protein)
- POB3 (FACT complex subunit)
- CAALFM_C103360WA (chromatin-remodeling ATPase)
- UME1 (Ume1p)
- CAALFM_C205510CA (uncharacterized protein)
- INO80
- CAALFM_C307630CA (uncharacterized protein)
- CAALFM_C104490WA (uncharacterized protein)
- SPT6
- YCS4 (condensin subunit)
- CAALFM_C204620WA (uncharacterized protein)
- NAP1
- CAALFM_C504640CA (uncharacterized protein)
- RSC8
- ASF1 (nucleosome assembly factor)
- CAALFM_C600190WA (uncharacterized protein)

GO term: histone binding
Binding to a histone, any of a group of water-soluble proteins found in association with the DNA of eukaryotic or archaeal chromosomes. They are involved in the condensation and coiling of chromosomes during cell division and have also been implicated in gene regulation and DNA replication. They may be chemically modified (methylated, acetlyated and others) to regulate gene transcription.
Identifier: GO:0042393
Parent terms: is a protein binding
